Relations of Homo sapiens ZNF385B in curated interaction databases, through Pathway Commons

ZNF385B interacts with APP (BioGRID) [PMID 21244100]; BMI1 (BioGRID) [PMID 24457600]; H2BC9 (IntAct/BioGRID) [PMID 30021884]; HNRNPL (BioGRID) [PMID 28611215].